Organism: Caenorhabditis elegans
Source: Alliance of Genome Resources disease annotations
Evidence codes: IEA electronic annotation

Associated genes (1):
- mrps-28 (Mitochondrial Ribosomal Protein, Small): implicated via orthology, IEA based on MRPS28 (Hsa)

Disease: combined oxidative phosphorylation deficiency 47
A combined oxidative phosphorylation deficiency that has material basis in homozygous or compound heterozygous mutation in the MRPS28 gene on chromosome 8q21.13.
Identifier: DOID:0112114
Synonyms: COXPD47
Parent terms: is a autosomal recessive disease; is a combined oxidative phosphorylation deficiency
